# glial cell differentiation (GO:0010001)

Organism: Homo sapiens
Source: miEAA, GO Annotations indirect mature

microRNAs (250):
hsa-miR-370-3p, hsa-miR-6876-3p, hsa-miR-4763-3p, hsa-miR-377-3p, hsa-miR-3680-3p, hsa-miR-6769a-5p, hsa-miR-519c-3p, hsa-miR-548aw, hsa-miR-7106-5p, hsa-miR-3924, hsa-miR-4650-3p, hsa-miR-335-5p, hsa-miR-133a-3p, hsa-miR-92a-2-5p, hsa-miR-124-3p, hsa-miR-570-3p, hsa-miR-3185, hsa-miR-6757-3p, hsa-miR-4803, hsa-miR-615-3p, hsa-miR-20a-5p, hsa-miR-6867-5p, hsa-miR-491-5p, hsa-miR-92b-3p, hsa-miR-548aj-5p,
hsa-miR-4733-3p, hsa-miR-10a-5p, hsa-miR-5006-3p, hsa-miR-1237-5p, hsa-miR-412-3p, hsa-miR-3672, hsa-miR-192-5p, hsa-miR-4272, hsa-miR-190a-3p, hsa-miR-520a-3p, hsa-miR-590-3p, hsa-miR-766-5p, hsa-miR-4436b-5p, hsa-miR-302b-3p, hsa-miR-450b-5p, hsa-miR-1468-3p, hsa-miR-654-5p, hsa-miR-4742-5p, hsa-miR-520d-3p, hsa-miR-557, hsa-miR-3978, hsa-miR-145-5p, hsa-miR-4668-3p, hsa-miR-107, hsa-miR-4649-5p,
hsa-miR-19a-3p, hsa-miR-4645-5p, hsa-miR-23a-3p, hsa-miR-4441, hsa-miR-19b-3p, hsa-miR-519d-3p, hsa-miR-6805-5p, hsa-miR-92a-3p, hsa-miR-103a-3p, hsa-miR-6729-5p, hsa-miR-106a-5p, hsa-miR-1244, hsa-miR-4755-5p, hsa-miR-520b-3p, hsa-miR-3938, hsa-miR-6721-5p, hsa-miR-4756-5p, hsa-miR-302a-3p, hsa-miR-23c, hsa-miR-6775-5p, hsa-miR-6754-5p, hsa-miR-623, hsa-miR-744-5p, hsa-miR-208b-5p, hsa-miR-627-5p,
hsa-miR-656-3p, hsa-miR-4775, hsa-miR-522-5p, hsa-miR-3714, hsa-miR-216b-3p, hsa-miR-578, hsa-miR-372-3p, hsa-miR-3529-5p, hsa-miR-624-3p, hsa-miR-4688, hsa-miR-181c-5p, hsa-miR-29b-3p, hsa-miR-6780b-3p, hsa-miR-4666b, hsa-miR-8485, hsa-miR-5691, hsa-miR-302e, hsa-miR-6124, hsa-miR-302c-3p, hsa-miR-361-3p, hsa-miR-552-5p, hsa-miR-4524a-3p, hsa-miR-6165, hsa-miR-486-3p, hsa-miR-545-3p,
hsa-miR-147a, hsa-miR-1-3p, hsa-miR-548g-5p, hsa-miR-4262, hsa-miR-519c-5p, hsa-miR-29c-3p, hsa-miR-627-3p, hsa-miR-301a-3p, hsa-miR-4668-5p, hsa-miR-21-5p, hsa-miR-26b-5p, hsa-miR-5197-3p, hsa-miR-548c-3p, hsa-miR-4295, hsa-miR-1286, hsa-miR-506-3p, hsa-miR-335-3p, hsa-miR-138-5p, hsa-miR-5587-5p, hsa-miR-24-3p, hsa-miR-605-3p, hsa-miR-9-3p, hsa-miR-454-3p, hsa-miR-4793-5p, hsa-miR-4450,
hsa-miR-130a-5p, hsa-miR-937-5p, hsa-miR-519b-3p, hsa-miR-6502-3p, hsa-miR-6773-3p, hsa-miR-6801-3p, hsa-miR-587, hsa-miR-761, hsa-miR-1207-5p, hsa-miR-1246, hsa-miR-2277-5p, hsa-miR-214-3p, hsa-miR-5003-3p, hsa-miR-128-3p, hsa-miR-1277-5p, hsa-miR-1228-3p, hsa-miR-4717-3p, hsa-miR-218-5p, hsa-miR-338-3p, hsa-miR-4517, hsa-miR-4488, hsa-miR-302d-3p, hsa-miR-4305, hsa-miR-873-3p, hsa-miR-5011-3p,
hsa-miR-181b-5p, hsa-miR-3134, hsa-miR-603, hsa-miR-548an, hsa-miR-194-5p, hsa-miR-204-5p, hsa-miR-520c-5p, hsa-miR-526b-3p, hsa-miR-8055, hsa-miR-130a-3p, hsa-miR-6777-3p, hsa-miR-548as-3p, hsa-miR-4697-5p, hsa-miR-17-5p, hsa-miR-30a-5p, hsa-miR-208a-5p, hsa-miR-106b-5p, hsa-miR-5090, hsa-miR-199a-5p, hsa-miR-373-3p, hsa-miR-548x-5p, hsa-miR-129-5p, hsa-miR-574-5p, hsa-miR-411-5p, hsa-miR-155-5p,
hsa-miR-1911-3p, hsa-miR-302c-5p, hsa-miR-6805-3p, hsa-miR-3184-5p, hsa-miR-3619-5p, hsa-miR-8068, hsa-miR-181d-5p, hsa-miR-342-3p, hsa-miR-6810-3p, hsa-miR-4455, hsa-miR-339-5p, hsa-miR-211-5p, hsa-miR-6801-5p, hsa-miR-520e-3p, hsa-miR-518f-5p, hsa-miR-518e-5p, hsa-miR-548at-5p, hsa-miR-186-3p, hsa-miR-6864-3p, hsa-miR-507, hsa-miR-543, hsa-miR-3912-5p, hsa-miR-626, hsa-miR-548f-5p, hsa-miR-133b,
hsa-miR-431-5p, hsa-miR-1321, hsa-miR-130b-3p, hsa-miR-924, hsa-miR-423-5p, hsa-miR-6748-3p, hsa-miR-518d-5p, hsa-miR-519a-3p, hsa-miR-519b-5p, hsa-miR-541-3p, hsa-miR-8081, hsa-miR-643, hsa-miR-4777-5p, hsa-miR-6743-5p, hsa-miR-711, hsa-miR-2276-3p, hsa-miR-23b-3p, hsa-miR-301b-3p, hsa-miR-4451, hsa-miR-4530, hsa-miR-20b-5p, hsa-miR-181a-5p, hsa-miR-512-3p, hsa-miR-6893-3p, hsa-miR-526a-5p,
hsa-miR-4780, hsa-miR-3666, hsa-miR-27b-5p, hsa-miR-520c-3p, hsa-miR-6134, hsa-miR-8059, hsa-miR-5010-3p, hsa-miR-523-5p, hsa-miR-5011-5p, hsa-miR-519a-5p, hsa-miR-331-3p, hsa-miR-6769b-5p, hsa-miR-6857-5p, hsa-miR-4739, hsa-miR-6818-5p, hsa-miR-1197, hsa-miR-7109-3p, hsa-miR-4471, hsa-miR-4270, hsa-miR-93-5p, hsa-miR-153-5p, hsa-miR-3148, hsa-miR-4673, hsa-miR-605-5p, hsa-miR-379-5p
